benzodiazepine receptor binding
Sus scrofa, Gene Ontology annotations

Binding to a peripheral benzodiazepine receptor (PBR).

Identifier: GO:0030156
Parent terms: is a signaling receptor binding
Aspect: molecular function
Evidence codes: IBA biological aspect of ancestor; IEA electronic annotation

Genes annotated directly (2):
- LOC100153093 (RIMS-binding protein 3A): enables, IBA
- TSPOAP1 (TSPO associated protein 1): enables, IBA; IEA
